Organism: Gallus gallus
Source: miRDB v6.0
Method: targets predicted by MirTarget, scored from 50 to 100; a score above 80 is most likely real

Predicted targets, score 80 to 90 (1):
- CHD2 (chromodomain helicase DNA binding protein 2)

microRNA: gga-miR-12251-3p
